Visceral_endoderm
Homo sapiens, Enrichr library Jensen TISSUES

Set type: genes or proteins expressed in a tissue or cell type
Resource: http://tissues.jensenlab.org/

Genes (21):
AFP, AMOT, CUBN, DAB2, DKK1, HESX1, HNF1B, HNF4A, IHH, LEFTY1, NAT9, OTX1, OTX2, PELO, REEP6, SLC39A4, SLC39A5, SNX2, TTR, VPS26A, WNT3
